Organism: Homo sapiens
Source: Enrichr library Rummagene signatures
Set type: gene sets mined from supplementary tables of open-access papers
Resource: https://rummagene.com/

Labelled up (287):
OTULINL, CASZ1, XBP1, IRF1, LPIN1, DUSP6, ETS2, KLHL29, HOXA7, SHISA2, CEBPA, CRISPLD1, ST3GAL4, ANKRD28, NRROS, UBASH3B, TNFAIP3, HOXA11, ABCA1, HOXA10, RXRA, TNF, SLC38A12, PBX3, SQLE,
CRTC3, CXCR4, HOXA5, CLEC2D, ALDH3A2, TGFBR1, GALNT5, TEX2, DDIT4, RNF24, GAB2, NOTCH2, CXCL10, KANK1, PXK, P2RY2, USP6, SDC2, ADM, IFNGR1, PANK1, CISH, CDC42EP3, SMAD3, CD44,
BASP1, PTGER4, SORL1, ALDH1A3, CDKN1B, SLC1A3, MYO1G, LMO4, SLC39A10, FILIP1L, GPR183, TRIM13, SH3BP5, LMO2, FAM117A, THSD7A, THBS1, MID1IP1, SLC7A11, ADCY9, MKI67, SEPSECS, NCK2, LAIR2, DHRS3,
PLEK, NRP1, EBF3, LIMA1, CCR2, NOG, ZBTB33, RAB33A, TLR2, TP53INP2, ATXN1, SUCNR1, DENND10, ST8SIA4, PLD6, CD209, IRF2BP2, MS4A7, SLC22A23, FOSL2, NFATC1, JMJD1C, CHST2, FAM107B, KDM7A,
ETV5, ENC1, DENND10P1, OLIG2, DLX2, PCIF1, HMGA2, HLX, PAN3, CHST11, HMX2, BCL2, DLX5, DIP2B, BCL11A, SLCO4A1, MGLL, RASA3, SYNPO2, GAS7, ETV6, ZNF217, ITGA6, TENT5A, GFI1,
RREB1, UNC5B, TYRP1, LDLR, TIMM8A, FAM20C, LTB, SLA, BMP2, ADGRL2, MSMO1, DLL1, METRNL, JAG1, TSC22D3, CYP51A1, LAIR1, ILKAP, CCR1, ADGRE2, JARID2, MEF2C, TMEM65, RBPJ, USP31,
SOCS1, AK2, JCAD, AAK1, RTL3, GAB4, ACSL1, LCP2, NR3C1, HMGCS1, MPEG1, PAG1, PTPRE, DHRS9, TNFRSF19, CXCL11, MARCKS, PLAC8, IRX5, CCN2, SENP6, TPM4, WNT7B, VLDLR, MYBPH,
IL17RA, PALM2AKAP2, ONECUT2, NFE2, CEBPD, DRAM1, RPAP2, AK5, TIFAB, ADRB1, PTPN3, DENND3, GABRA4, SLC15A4, IRS2, IFT122, TBL1X, TLE3, MS4A4E, SNX18, TRIM9, ARRDC4, DYNC1I1, TBL1Y, TBC1D8,
MAP3K5, IRAG2, ACP3, PIM2, PECAM1, BCL2A1, RAB27A, CCNA1, E2F8, SMIM3, SNRPE, MICAL2, ATP10A, TMEM116, BTG1, CYP26B1, HES1, PTPRN2, MYB, BLM, IFNAR2, ADRB2, ETS1, XAF1, IRF8,
ARRB1, MS4A14, GPRC5C, USP32, STC2, IPCEF1, STMN4, SELPLG, ESPL1, SAMSN1, STK17B, BHLHE40, TOX2, KCNN4, FDPS, CD1D, FLVCR2, RBM47, SEMA6A, S1PR3, CSRP3, ADGRE5, IL1RAP, ADORA2B, ZFR,
GPR18, ERLIN1, HIP1, MYO10, MVB12B, FGL2, MBP, RGS16, IKZF1, BCL2L11, PPARD, ICOSLG, KCNN2, MAP3K1, DTX4, RUNX2, RIMKLB, TMEM121B, FNDC3B, FUT4, MS4A4A, PCDH7, FRMD4A, LPAR1, RPUSD3,
TBC1D2B, TGM5, HMGCR, HOXA9, AMPD3, FOXN3, CYTIP, RFX2, GCNT1, EMB, TAOK3, INSIG1

Set: PMC4641525-NIHMS708320-supplement-Supplementary Table 3.xlsx-DE signatures-CA 3Hrs UP
Study: PMC4641525
